# eukaryotic translation initiation factor 3 complex

Organism: Danio rerio
Source: Gene Ontology annotations
Aspect: cellular component
Evidence codes: IBA biological aspect of ancestor; IEA electronic annotation; ISS sequence or structural similarity

A complex of several polypeptides that plays at least two important roles in protein synthesis: First, eIF3 binds to the 40S ribosome and facilitates loading of the Met-tRNA/eIF2.GTP ternary complex to form the 43S preinitiation complex. Subsequently, eIF3 apparently assists eIF4 in recruiting mRNAs to the 43S complex. The eIF3 complex contains five conserved core subunits, and may contain several additional proteins; the non-core subunits are thought to mediate association of the complex with specific sets of mRNAs.

Genes annotated directly (3):
- eif3ba (eukaryotic translation initiation factor 3, subunit Ba): part of, IEA; IBA
- eif3f (eukaryotic translation initiation factor 3, subunit F): part of, IEA
- eif3m (eukaryotic translation initiation factor 3, subunit M): part of, IEA; IBA

Genes annotated directly: part of, IEA; ISS (4):
eif3a eif3ea eif3eb eif3i

Genes annotated directly: part of, IEA; ISS; IBA (8):
- eif3c (eukaryotic translation initiation factor 3, subunit C)
- eif3d (eukaryotic translation initiation factor 3, subunit D)
- eif3g (eukaryotic translation initiation factor 3, subunit G)
- eif3ha (eukaryotic translation initiation factor 3, subunit H, a)
- eif3hb (eukaryotic translation initiation factor 3, subunit H, b)
- eif3jb (eukaryotic translation initiation factor 3, subunit Jb)
- eif3k (eukaryotic translation initiation factor 3, subunit K)
- eif3l (eukaryotic translation initiation factor 3 subunit L)

Identifier: GO:0005852
Synonyms: eIF-3; eIF3
Parent terms: is a protein-containing complex; part of cytoplasm
Child terms with annotated genes: eukaryotic translation initiation factor 3 complex, eIF3e (3); eukaryotic translation initiation factor 3 complex, eIF3m (4)
